Organism: Homo sapiens
Source: ChEA3, Enrichr query co-occurrence library
Content: the 300 genes that most often appear with the factor in gene lists submitted for enrichment analysis

Co-occurring genes (299):
NCOA3, LRIG1, HOOK2, BHLHE40, EGR1, HHAT, ITM2C, MRPS12, PXDN, PIGU, ZBTB45, TRIM28, DDR2, DNPEP, GDF15, PDPK1, PATZ1, DDOST, JUN, FEM1C, FANCA, JUND, EFNA2, PRKCSH, AURKB,
CTDSP2, MRPL41, MLF2, CIC, IRF2BP1, NAPSA, POLR1B, POLR1G, MBD3, CDKN1A, TRAF3, PKN1, PRNP, MRTFA, PIGQ, PLEC, MIDN, TOMM40, CHEK2, ZNF579, DDIT4, GNPDA1, PIM3, NR2F6, CELSR1,
MED16, FASN, FOS, DUSP6, TUBB2A, TGIF1, SCAF1, SRCAP, TRMT61A, H2AX, APOE, IER2, ZBTB7A, DUSP12, ABCB1, JUNB, SPHK2, MKNK2, SMIM29, NFIC, FOXP4, CEBPB, KLF2, CITED2, ZMIZ2,
TXNIP, UBE2S, KHSRP, ZMYND8, NR5A1, KLF9, SLC7A5, ID1, EEF2, MRPS7, WIZ, ARID1A, ZFP36L1, MAZ, ARMC5, TUBA1A, TRIM8, ID3, KMT5C, SREBF1, PNPLA2, MARCKSL1, RAB43, NCOR2, IRF2BPL,
GRWD1, PIAS4, UBALD1, GPC1, NOL6, TNRC18, GC, ZCCHC3, RNPEPL1, ZC3H4, SLC1A5, HNRNPUL1, CENPB, KCNH4, RNASE12, REXO1, BBC3, SLC27A1, PITRM1, HS6ST1, SLC2A1, BTG2, GLUL, MELTF, KDM2B,
HMGA1, GNB2, KLF13, NFIX, HSPA8, PLPPR3, B3GALT6, H1-10, ARHGDIA, SCRIB, PAK4, NDUFS7, RNF44, BTBD2, ISYNA1, AGRN, PDLIM7, H1-0, NEURL1, PTP4A3, TUBB4B, NOP53, AKT2, FBXL19, PGAP3,
MAFG, SOX4, ZNHIT2, GNAS, PYGO2, PRR12, SIN3A, FADS1, ASPSCR1, RHOB, BRD2, CIRBP, MCM7, ZNF428, ZNF628, AKT1S1, IRS2, HMOX1, PCBP4, HCFC1, BCL3, CPNE1, U2AF2, LTBP4, CEBPA,
ATF5, UBTF, GATD3, TCF7L2, PTBP1, CDT1, ACTB, POLRMT, TRIB3, FSCN1, SIX5, GPX4, CXXC5, GMEB2, ETF1, PTOV1, PGF, ZNF787, AHDC1, MEPCE, PLD3, GIT1, ATF4, RBM38, EPRS1,
CHD6, POLD1, KEAP1, EHMT2, ULK1, FLNB, RCC2, GADD45A, EPN1, HYAL1, ID2, PPRC1, CISD2, NUMA1, CCND1, XAB2, TCF7L1, TIGD5, LZTS2, RXRA, MCM6, HSPB1, MFGE8, ZNF319, PHLDA1,
GRINA, SLC38A2, JARID2, NFIB, KMT2B, GRN, FZD2, HEXIM1, ZNF524, NR4A1, PCIF1, PLK1, ATP5F1D, SQSTM1, FKBP5, ZYX, IQSEC1, NUPR1, CARM1, PKM, SGK1, CSNK1G2, EIF5A, REPIN1, NOTCH1,
AGAP3, HSPBP1, KCTD15, PNPLA6, ZFHX3, RFX1, DCAKD, LY6E, PUF60, TNK2, POLR2D, KLF16, SRC, PTMS, RABAC1, EIF4EBP1, MNT, SLC29A1, KDM4B, FAM110A, PTPRF, RUVBL2, SETD1A, PABPN1, VEGFA,
UHRF1, ETV5, PLXNB2, ITPKB, SOX12, SRMS, CAPNS1, SPNS1, YPEL3, ZFPM1, SMARCA4, PELP1, TP53INP1, CCND3, PGLS, ADRM1, TTYH3, SYMPK, BCL6, BANF1, RNF126, RRS1, DAB2IP, CACNA1A

Transcription factor: FIZ1 (FLT3 interacting zinc finger 1)
